Organism: Homo sapiens
Source: Enrichr library Rummagene kinases
Set type: gene sets mined from supplementary tables of open-access papers
Resource: https://rummagene.com/

Genes (476):
MAPK6, SLC13A3, CFHR3, CCDC146, MPHOSPH10, GANAB, COL5A2, FAM135A, APOBEC3G, FLACC1, SNAP29, DAAM1, ZFC3H1, PRR11, TMEM243, WNT16, H4C3, H4C1, SERPINB2, DLEU7, LCN10, ESPL1, FEN1, ZNF136, DRC2,
DSG3, DNAI4, NABP1, MED15, FGFBP1, SCG5, CFHR4, MPG, IL1A, RPGR, KHK, IL12RB1, ZNF728, LRRC39, E2F1, WNT10B, IRF1, SLC16A12, FADS1, H4C14, SDC4, EFCAB3, ZNF679, H3C15, H4C4,
TMEM45A, VWA5A, UNC13A, HES7, MATN3, PAPOLG, PIMREG, RBAK, GAL, TPM4, FNBP1L, CNTNAP2, SHLD2, ZNF490, PPIL1, ZNF426, ZNF184, ZNF112, SPRR2D, ZW10, KRT78, WBP1L, SNX4, EMC6, GIT1,
ANXA8, KIF18B, JMY, CD72, HCAR3, ZNF791, ZNF732, LILRA3, FSTL5, XYLT1, HIPK2, HABP4, DDHD1, AK7, ZNF429, STX12, TRMT10A, USP13, FAM3C, MYOM1, RAD51, PRDM7, TP73, JAM3, FKBP9,
EBI3, SPRR2E, CDCA4, TTC33, FAM86B2, MTM1, GCSAM, EEIG2, ROBO4, CREB5, H4C2, STX11, TCEA3, IL1B, SHISA2, MAML3, SLC29A4, CIT, H2BC18, HPCAL4, SAP30L, SBSN, FBXO15, MAP1A, LILRA1,
CDKN2B, MRFAP1L1, SHTN1, ARHGAP44, KLHDC10, ZNF267, FAM25C, MFN1, NEK10, H4C8, MAP2K6, ZNF117, LILRB5, KIF2C, ZNF235, NRG4, LILRB1, GATA4, ZNF718, ZNF486, CEP83, KCNG1, S1PR1, ZNF726, TRAF1,
DENR, TUBB4A, RNF166, IBTK, DBT, ZNF595, SHROOM2, MACC1, OR2B6, CPSF4, ZNF182, FMN1, APOBEC3D, ZNF790, ZNF395, H2BC5, HEY1, ZNF354A, POU5F1B, N4BP2L1, TRAIP, LIPH, POU5F1, H4C12, IL2RG,
ZNF248, HJURP, UBE3A, SDR16C5, ALDH1A3, SPATC1, CASP2, ADRB1, ZNF585B, TMEM151A, ZNF585A, ROS1, ZNF735, FGF19, ETAA1, TULP3, E2F2, ARID3B, MCM6, NCF4, LILRB2, ZNF506, FGF14, KIDINS220, GTF2F1,
CDKN2A, PTPN13, RELB, PHF19, ZNF260, PCDHGA10, BHLHE40, CDC25B, PIK3C2G, WDR62, SPRR2A, NOLC1, LRIG1, SMARCA1, AKAP12, NPW, MYH11, PKD1L3, NEGR1, IDH2, AGL, KLF11, SPRR2B, GLT8D2, TTC36,
ZKSCAN1, MEX3C, AUH, TIMELESS, NEK1, VAX2, EEF2KMT, DHRS7B, ARHGAP21, RIBC2, TEDC1, TRMT13, BCL2L12, P2RY6, FCGR1BP, ETFRF1, H4C16, APOBEC3F, GFPT2, LAMA4, FAM86B1, CCNB1, DNAI3, PERP, NKAIN4,
LCN12, MCM2, H4C15, HR, XYLB, SOWAHA, USO1, ADORA2B, TLK2, GAL3ST4, SYDE1, MRGPRX3, H4C11, SERPINI1, LILRA4, PCDHGB7, SUV39H1, YOD1, ZNF670, LIG1, PLK1, RNF150, LPP, PLCH1, MYBL2,
GSDMA, FRMD3, H4C9, ZNF880, FBXO4, OGFR, DIO2, MICAL2, ZNF90, HCAR2, ERFE, CLDN16, FLI1, GABPB2, SCEL, GTF2IRD2B, ZNF716, ACSL4, MEI1, VWDE, NCAM2, BAHCC1, MXD4, TTC28, NIPSNAP3A,
TTC14, CLTRN, SPRR2G, EDEM3, CHSY1, RUNX3, MAMLD1, LCA5, NFIX, VGF, ZNF605, ZNF606, MYSM1, ZBTB33, PALM3, PDE4C, FAAP24, ZNF431, ZNF284, GPLD1, CDC45, SPAG5, FCMR, FRK, LHX2,
FNDC3A, GTF2IRD2, SLC22A14, DHX15, WBP4, WDR76, C1QTNF2, IGSF10, PGM2L1, SNAPC1, H3C13, H4C13, FOXM1, UBD, LILRA2, SERPINA1, AATF, CD83, CDCA3, ZC3H6, H4C5, PIP5K1C, SEC31B, APOBEC3H, MPL,
NEXN, TCF19, GOLGA2, ITGA10, FAM25A, FA2H, CCN1, HAUS8, PRDM9, ZSCAN29, ZNF708, ANXA8L1, FAM25G, UHRF1, PPFIA3, NTN4, NIPSNAP3B, CASP7, INTS14, G3BP2, DNAJB4, CCNE1, MEX3A, TNFRSF1B, SPDYA,
MLXIPL, H2AZ1, DENND5A, ASF1B, SNCAIP, STAT5A, SYTL2, PANX2, LILRA6, KPNA7, GPR176, RACGAP1, ZNF664, CALML5, LSMEM1, MAP1B, MESP1, ZNF124, ARRDC3, TNIP3, FCGR1A, PRMT6, UNC5CL, CLHC1, CHST14,
GNG13, GALNT10, NAPB, H3C14, RANBP2, ASB9, APH1B, PSD3, GNRH1, NES, RAB30, APOBEC3B, STK31, KSR2, PRR14L, ADORA2A, RGS19, DSC2, SACK1D, PRKG2, DCP2, DOP1A, S100A8, ZNF221, KIFC1,
STARD8, SLC10A5, MRFAP1, MRGPRX2, MBOAT1, H4C6, MCUB, NCALD, RBM20, SPC24, SLC46A2, CCDC17, ARHGAP30, PRR9, EDIL3, LCOR, MCM4, HNMT, SPOCK2, SPRR2F, ARID3A, DDX39A, AK8, NPR3, ZNF722,
BICD2, LEPR, HASPIN, GALNT5, CAMK4, KIAA1549, MESD, DZIP3, GJB6, APPL2, ANKDD1B, SLC16A14, FAT1, ATF3, MCM5, CHAF1A, STEAP4, FAM222B, ZUP1, ATAD2B, CRYAB, ZNF12, DHRS2, ZNF354B, FSD1L,
ZIC2

Gene list: PMC9130556-Table 1.xlsx-Fig7-PPI-input-gene-CDK14 CDK14
Study: PMC9130556
